ceramide biosynthetic process (GO:0046513)
Mus musculus, miEAA, GO Annotations indirect mature

microRNAs (72):
mmu-miR-105 mmu-miR-10a-5p mmu-miR-10b-5p mmu-miR-1187 mmu-miR-1192 mmu-miR-1195 mmu-miR-1199-5p mmu-miR-122-5p mmu-miR-124-3p mmu-miR-129-5p mmu-miR-1306-5p mmu-miR-15a-5p mmu-miR-188-5p mmu-miR-1896 mmu-miR-1912-3p mmu-miR-1955-3p mmu-miR-1971 mmu-miR-1981-5p mmu-miR-212-5p mmu-miR-216b-5p mmu-miR-26a-5p mmu-miR-28a-5p mmu-miR-290a-5p mmu-miR-291a-3p mmu-miR-292a-5p
mmu-miR-294-3p mmu-miR-295-3p mmu-miR-298-5p mmu-miR-302a-3p mmu-miR-302b-3p mmu-miR-302d-3p mmu-miR-3065-5p mmu-miR-3082-5p mmu-miR-3087-3p mmu-miR-3089-5p mmu-miR-30e-5p mmu-miR-3110-5p mmu-miR-329-3p mmu-miR-339-5p mmu-miR-3470b mmu-miR-3572-3p mmu-miR-362-3p mmu-miR-425-5p mmu-miR-431-5p mmu-miR-450b-5p mmu-miR-451a mmu-miR-466a-5p mmu-miR-466d-5p mmu-miR-466e-5p mmu-miR-466i-3p
mmu-miR-466i-5p mmu-miR-466k mmu-miR-466l-5p mmu-miR-466n-3p mmu-miR-466p-5p mmu-miR-466q mmu-miR-495-3p mmu-miR-5125 mmu-miR-5135 mmu-miR-590-3p mmu-miR-665-3p mmu-miR-669e-5p mmu-miR-690 mmu-miR-692 mmu-miR-694 mmu-miR-706 mmu-miR-708-5p mmu-miR-709 mmu-miR-742-3p mmu-miR-759 mmu-miR-804 mmu-miR-876-5p
